# ZFPM1 (zinc finger protein, FOG family member 1)

Organism: Homo sapiens
Source: ChEA3 tissue library, lymphatic
Content: genes co-expressed with the factor in samples of this tissue

Co-expressed genes (300):
GAMT PON3 RP11-404G16.2 GALNT9 CLDN15 SERPINA4 SLC25A42 PON1 UGT1A9 FGL1 ANXA10 AC007326.12 SLCO1B3 RBP4 AKR1B10 MTTP DDX43P3 F13B TM6SF2 TF KNG1 APOH ADH1C AHSG TFR2
ALB EPN1 NKX1-2 HAPLN4 FOXA3 TM4SF5 KRT16P2 F2 PROC UGT1A3 SAA4 MASP1 RP11-336A10.7 POLRMT ACBD4 KRT16P1 ADH1A UGT2B10 ANGPTL3 SLC67A1 TAFA5 GMDS KRT16P3 DKK4 GYS2
FETUB SERPINC1 OPRPN AKAIN1 SLCO1B1 TTR SLC6A13 TDO2 CPB2 HABP2 PITPNM1 AFP F11 KLKB1 EMC10 PRODH2 LELP1 CGA AADAC DAO MUC6 CES2 ARID3C P2RX2 NR1I2
AC005077.14 RP11-740C1.2 SLC1A2 APOC4 FBRSL1 GPRC5C MPND GDF15 ANG RNPEPL1 RP11-35N6.6 AC010091.1 SLC10A1 RP5-991C6.2 APOA1 MAP3K10 KMT2B PAPPA2 ADH4 CC2D1A TAT ASGR1 ZNF444 MLXIPL CYP17A1
AFM UGT1A4 AC007326.9 DMRTA1 SMOC1 PKLR AZGP1 SLC6A12 F5 RP11-134C1.1 RP11-618I10.1 TMEM175 GLTPD2 TMEM161A UGT2B4 FMO3 NKX2-2 RP11-545J16.1 USH1C VIL1 DNAJC22 SLC25A6P5 AKR1C4 ASB17 DRD4
CYP4F11 RP11-132A1.6 PRR9 ITIH1 ITIH2 BICRA PLG SHARPIN TMEM129 SYMPK CHRDL2 GSTA1 FHIP2B MROH1 TBC1D17 IGSF8 CCND2P1 F7 DUS1L RP11-618I10.2 LINC03041 AS3MT RTP3 AKR1B10P1 FZR1
NANOGP6 KIFC2 OXER1 AC007325.4 PAK3 APOC3 SLC17A1 CLDN14 LECT2 CYP4F12 LSR ZNF517 C2 ABCC2 ZBTB7B PRKCSH CAMSAP3 TRIM55 AMBP CLYBL HNF1A CYP8B1 CLRN3 CCL15 ZMYND15
AZGP1P2 PLOD3 ETNPPL PTOV1 PPP6R2 GLI4 ABCB8 TRIM15 ABCB4 AMDHD2 GC CCDC61 FBXL6 SLC17A3 GHDC C8G BRAT1 GLYAT CPLX2 RP11-468N14.3 DHX34 AJM1 UGT2A3 INO80E PLA2G12B
LEMD2 ACMSD ASGR2 AP000445.1 F9 ARSL DCDC2 TSC2 C5 CDO1 UNC5D FTCD FMO5 RP11-959F10.6 PPP1R3G NAGLU BAAT CA5A ZNF513 H2AP VTN PIDD1 APOC4-APOC2 C8orf82 ABCG5
RPL39P PRKD2 PFKFB1 NRTN ABCG8 LYPD1 LRPAP1 PIPOX MOGS DOK4 PDX1 HGH1 EP400P1 PHRF1 IFFO1 CYP4F2 AC009963.3 HGD C3orf85 ZNF653 CYBA RP11-963H4.2 RGL3 OSGIN1 CAPN10
UGT2B15 GPR37 TGM3 HDAC10 FGB IDUA C4BPB TMEM176B HPN PFN1P11 CCDC159 HAO1 GCNT1P4 SLC27A5 PAH EVA1A ASPSCR1 ATP13A1 HPD SLC6A11 PGLYRP2 FAM174C G6PC1 SLCO1C1 CCL16
RTEL1-TNFRSF6B ARHGEF16 VN1R51P SLC2A2 RP11-347C12.12 TM4SF4 WASH6P RANBP10 TRAPPC9 A1CF SLC17A4 TMT1B RMDN3 BDKRB2 ACOX2 MFSD12 MTND4P19 CHST8 ESRRA DCXR APOC1 MAN1B1 SLC66A2 BDKRB1 DGAT1
